Gene list: Acute pancreatitis_Pancreas_GSE3644
Species: Homo sapiens
Database: Harmonizome dataset GEO Signatures of Differentially Expressed Genes for Diseases
Study: GSE3644
Link: http://www.ncbi.nlm.nih.gov/geo/query/acc.cgi?acc=GSE3644
Set type: disease perturbation
Association: gene-disease associations by differential expression of gene following disease perturbation
Measurement: gene expression by microarray

Increased expression (300):
AIG1, RCC2, TIMM10, RARS1, PACSIN3, YTHDF2, EPRS1, SBDS, BACH1, RCAN3, WASF2, HSPA4L, PRDM4, RRAS2, PHF10, WDR1, CTSZ, PGK1, NUP210, FBXW11, TAGLN2, RESF1, SNRPB, EIF5, UBAP2,
TP53INP1, DAPK1, ACVR1, INPP5B, MYH9, EMP2, SMYD2, EPC1, PREP, ARF6, RTN4, TMEM11, PKP3, ARHGEF18, OSBPL5, TJP2, GPD2, EZR, P2RX4, NFYB, DESI2, NARS1, FGFR1, KRT18, PLEC,
BZW1, UBE2J1, FXYD5, BCAR1, BCL10, EIF4EBP1, HMOX1, YWHAH, EIF4H, HCCS, FPGS, ZFAND5, TMEM185B, UNC13B, SLC7A3, APPBP2, ERO1A, PICALM, SLC3A2, VEGFA, IARS1, AHCYL1, CHIC2, CDR2, PPP1R37,
GHITM, GTPBP2, DIAPH1, STBD1, PLEKHA1, EIF3C, GARS1, RPL12, DDB1, ACTN1, DYNC1LI1, ARPC2, NMD3, HMGXB3, TRIO, CAB39, PUF60, EPS8L2, GCLC, FLOT2, UBR5, KLHL22, CCT3, CSTB, SMARCA5,
SACK1H, ATP11A, CDS2, ADAM9, RELA, ATF4, FIZ1, GRB10, ZNF274, CLIC4, ARRDC4, SRC, PKNOX1, KCTD10, CLIC1, ESF1, ARHGEF2, KRT8, YPEL3, CEBPB, ASNS, SFT2D2, LARS1, NUDT22, ERCC1,
AARS1, CCNL1, EIF3D, MFSD6L, RNPS1, PDCD6, PPRC1, ME1, YAP1, CEBPA, RHOG, YWHAG, ZFP64, WDR5, CDH1, STOML2, CPEB4, SLC1A5, GNAI3, KLF3, MARCHF7, POLDIP3, TLK2, CDCP1, TSC22D1,
HSPA5, ORMDL3, PSAT1, IGSF5, UBIAD1, SARS1, FERMT2, TES, CNIH4, DUSP16, FOXJ3, IPO4, CARM1, NPC1, OGA, TUT1, PTPRF, CTH, PPP2CA, CAPN2, SLC35F5, UBE2D2, UBA3, TPST2, RNF8,
LAPTM4B, C7orf25, TARS1, CDK9, GLB1, SLC7A5, SERINC1, PTPN12, MAT2A, CARD10, ARID5A, UBE2Z, ARHGEF5, ANXA7, TGIF1, IER3, CSRP1, SFPQ, SON, INSIG2, STAT3, SOCS6, INTS6, QTRT1, RAP1B,
CDIPT, KLF4, TIPARP, STAMBPL1, DAXX, KRT80, OCLN, RCHY1, NOP56, NFKBIL1, ELAVL1, ATF5, SRM, CTBP1, RNF208, BLTP3B, DSTN, RBM18, KLF9, QRICH1, SH2B3, PLCL2, MAN1B1, EFHD2, RBM17,
KAZN, HAX1, RNF19A, AMMECR1L, ACTN4, MARK2, FAM110C, PDLIM5, LRRC59, GGNBP2, ERAL1, ZNF598, NFIL3, RAP1GDS1, MAP2K3, NTMT1, LNX2, XPO6, SDC1, IFRD1, NGLY1, IER2, NABP1, ELF4, AGAP3,
COMMD7, HARS1, ACP3, FARP1, NR4A2, GJB2, APPL1, M6PR, JAK2, RAB6A, COL7A1, GOT1, UBE2N, EIF6, HILPDA, SREBF2, STK40, HIPK2, AEN, ARL14EP, WIPI2, SUN2, SLC66A2, PNO1, VPS37C,
CLTC, SDCBP, RALGDS, BRIX1, RO60, LAP3, WSB1, MYL12B, KBTBD2, YWHAZ, SOCS4, SGMS1, ANXA3, MARCHF5, HNRNPK, HNRNPU, HIF1A, USP43, WDR75, ANO1, HSD3B7, KCNK5, CD2BP2, CTSV, CYB5R1

Decreased expression (300):
PAM AHCY MIA2 SPHK2 SELENOP PEX11A SRSF9 SYPL1 GRPEL2 YTHDF1 CCND1 VKORC1 PBX3 LTBP4 PRKRIP1 PXMP4 POLM SYNGR2 H2AZ2 EI24 TCP1 GRAMD2B NDUFS4 CTSD CHRAC1
SSR2 RAD1 RAB2B GPC4 ASB8 SRSF10 PEX2 PSEN1 DEPTOR GLOD4 RB1CC1 NFKBIA CHMP5 CCDC92 GNS SETDB1 SERF2 ELP3 HP1BP3 PSENEN TRAPPC10 LGALS8 FGFBP1 DRAM2 NUP88
TNRC6A LMAN1 IARS2 RAB21 SHE FECH CLDN10 ZC3H8 SEC24C MRPS21 PSMB3 RSU1 RHOT1 HADHA GABARAP GRID1 BHLHA15 MAGT1 LGALS4 CHAC2 LUC7L2 NDUFB7 EID1 SPOP RACK1
NDUFA7 FOXD1 NCOA1 S1PR1 CNOT7 ZNF292 SSBP3 APPL2 COX6A1 ST7L PHYHD1 SRP9 CHRM1 NSA2 PSMB6 CCKAR PAH SUN1 HNRNPR SRSF6 MRPS14 SASH1 ATP5MF IFI30 HIGD2A
FBXO8 RNF5 VTI1B ARG2 SLC6A17 ZNF445 CETN2 YIF1A MMP2 RTN3 EXOC4 SEM1 OPN1LW USP1 RBM5 POLR2J CACHD1 CAPN7 BNIP3L EBAG9 GOLPH3L ITPKB DPAGT1 CDC123 ARHGDIA
FUT8 MAG DHRS3 TM2D3 UFC1 DEXI CEP68 DBT SH3BGRL MPC2 CTDSPL ACTR2 AZIN1 C6orf120 HNMT PDCL NR3C1 SDHB AKAP8 NDUFA3 KCMF1 ETNK1 UCKL1 ANKFY1 PHLDB1
RHBDF1 CNOT6L ECI2 SH3GLB1 CIAO1 CPEB3 AURKAIP1 PIGF ARGLU1 RASL11B ISOC1 ECI1 ASZ1 SPCS2 TBCEL HIBADH NHERF1 AK3 TCF12 NBR1 PTEN SEPHS2 TSPAN31 SEC16A AP3S2
PAICS SC5D CDC5L SRMS PPM1B DNASE1L3 EMC9 YY1 LCP1 ERG28 NDUFA9 IVD ATP13A1 NXF1 SF3B2 ATRAID C1QC MACROH2A1 SPCS3 DECR1 TOMM7 SMPDL3A ACADM COPZ1 FOXA2
BAG4 PSMB10 C1orf35 LBR SPTLC1 TSPAN7 FHIP2A TFG DERA GSTM5 SYNJ2BP OPA1 DCTPP1 TMBIM4 TOB1 AK5 TMEM184A SCP2 DAP VAMP7 SDHAF1 LETMD1 NDUFB9 RPL19 NUDT19
MKNK1 PRPF39 NONO DRG1 ERCC6L UQCR11 SPAST STAMBP ISCU LZTFL1 NDUFA5 EIF4EBP2 HIP1 ERMP1 LTAP1 MRPL20 CSE1L CBX1 TRIM37 ELOF1 RPL37A UNC50 RPUSD1 PSMC2 ZNF148
SLIRP G3BP2 CYP4F8 PTGR3 BLOC1S6 LARP1 PATJ ROR1 SNU13 FGFR1OP2 UFD1 NAXD SNX3 UBLCP1 ITPRID2 PLBD1 HACD3 HLA-DRB5 GPX4 FBXW7 QPCTL HECTD1 CTDSP1 RPL26 ARCN1
LPL AOPEP SEMA4G BDH1 CLN5 CBFA2T3 MRFAP1 SEL1L ADCY6 RRP36 C1orf52 RPL15 CLDN8 LBH TMEM131 GRIA4 HSPG2 CRYBB3 CSTF2 PLS3 NSDHL SERINC3 ETFBKMT REEP1 IMMP2L
